# Trunk fat percentage 23127 raw

Organism: Homo sapiens
Source: Enrichr library UK Biobank GWAS v1
Set type: genes mapped to variants associated with a trait
Resource: https://www.ukbiobank.ac.uk/tag/gwas/

Genes (527):
ABCB9 ABHD17C ABHD5 ACAN ACAP2 ACMSD ACO1 ACO2 ADAMTS10 ADAMTS14 ADAMTS17 ADAMTS3 ADAMTS6 ADAMTS9 ADAMTSL3 ADARB1 ADCY3 ADCY5 ADCY9 ADGRB3 ADGRG6 ADGRL2 ADM ADPGK AFF3
AGBL2 AGBL4 AGO3 AGPAT3 AHCY AIF1 AIFM1 AK5 AKAP6 AKT3 ALKAL2 AMBRA1 AMPD2 ANKDD1B ANKRD11 ANKRD44 ANTXR2 AOC1 AP3B1 APOC1 APOE AR ARAP2 ARHGAP20 ARHGEF26
ARL14EP ARL15 ARPP21 ASB4 ATP2B1 ATXN7L3 AUTS2 AXIN1 B3GAT1 BBS1 BCKDHB BDNF BLTP3A BMAL1 BNC2 BPTF BRSK2 BTNL2 BTRC C22orf46P C3orf38 CACNA1D CADM2 CADPS CALB2
CAMKV CANX CARMIL1 CATSPERZ CBLL2 CCDC171 CCDC91 CCNE1 CDC27 CDH11 CDH13 CDH20 CDH7 CDHR4 CDK5RAP1 CENPW CFAP251 CHD6 CHORDC1 CIPC CIRSR CLN3 CLVS1 COASY COBLL1
COL11A1 COL16A1 COPZ2 COX6A1 CPEB3 CPNE4 CRIM1 CRIPT CRISPLD2 CRTAC1 CRTAM CSMD1 CSMD2 CSTPP1 CWH43 CXXC5 CYTL1 DAAM1 DACT1 DAXX DCAKD DENND1A DGKQ DIAPH3 DIS3L
DLEU7 DLG1 DLG2 DMD DMXL2 DNAH10OS DNAJB4 DNAJC27 DOCK3 DPY19L3 DPYD DUSP10 DUSP13B DUSP6 E2F3 EBF1 EDA2R EDEM3 EEF1AKMT2 EFEMP1 EFNA4 EIF3C EIF4E3 EML3 ENAH
ENSA EPHA3 ERBB4 ETAA1 FAIM2 FAM13A FAM182B FAM9B FANCL FBN1 FBXL17 FOXN2 FOXO3 FOXP1 FREM1 FRRS1L FTO GABBR1 GADD45G GALNT16 GATB GBE1 GCNT4 GIPR GLG1
GMDS GNA12 GNAT2 GNPDA2 GON4L GPC3 GPR137 GPR151 GPR88 GRB10 GRIA1 GRID1 GRM4 GTF3A GUCA2B H1-3 H2BC6 H3C12 HAPSTR1 HCN4 HDAC9 HHIP HIVEP1 HIVEP2 HLA-A
HMGB1 HNF1A HNF4G HNRNPD HOMEZ HOXA11 HOXA13 HOXC6 HR HRH4 HSD17B12 HSPA1B HTR1A HTT HUWE1 ID4 IGF1R IGF2BP1 IHO1 IL12RB1 IL13RA1 INTS15 IPO9 IQCN IQSEC1
IRS1 ISL1 ITGB6 ITSN2 JADE2 JAKMIP3 JAZF1 JHY KCNB2 KCNH5 KCNK2 KCNK3 KCNT2 KCNU1 KCTD13 KDM4B KLF13 KLF14 KLF16 KLHL24 KLHL27 KSR2 LACTBL1 LAT LCORL
LDLRAD4 LIN28B LINC01549 LINC02898 LINGO2 LMO3 LNPK LONRF2 LRFN2 LRFN5 LRIG1 LRMDA LRRC37A2 LUM LYZL4 MAD1L1 MAFB MAML3 MAN1A1 MAP2K5 MAP3K3 MAPK13 MAPK14 MAPK6 MAPKAPK3
MAPT MARCKS MAST4 MBNL2 MC4R MCHR2 MDGA2 MEF2C METTL4 MGAT5 MIB2 MINDY1 MLLT10 MMS22L MPPED2 MRAS MRPL1 MTCH2 MTERF4 MTMR11 MYH15 MYO19 NAALAD2 NCKIPSD NEDD1
NEGR1 NEO1 NFAT5 NFIB NFU1 NIM1K NINL NOC3L NOL12 NPC1 NPIPB6 NR0B1 NR2F1 NRP1 NRXN3 NSUN3 NTMT1 NUDT12 OLFM2 OLFM3 OLFM4 OPTC OR4S1 OR5V1 OTUD7B
OVOL1 PARD3B PARP8 PATJ PAX2 PCDH18 PCSK1 PCSK5 PDE1C PDE4B PDILT PDS5B PEPD PHACTR1 PHF21A PHIP PIK3C3 PIK3R1 PKHD1 PKP4 PLA2G6 PLEKHA1 PML POC5 POM121C
POM121L2 POU3F2 POU3F3 POU6F2 PPARD PPARG PPL PPP1R21 PRDM2 PRDM4 PRDM5 PREX1 PRKACB PRKD1 PRKG2 PRMT6 PROS1 PRRC2A PRRX1 PSPC1 PTBP2 PTCD1 PTPRJ PURG PUS7
PWP1 R3HDM1 RALGPS1 RANBP17 RARB RASA3 RBFOX1 RBM20 RBM26 RBPJ RCC1L RERE RERGL RGS17 RHOA RIN3 RIT2 RMC1 RPTOR RSPO3 RTN4 RTN4RL1 RUNX1 RXFP4 SATB1
SBNO1 SDCCAG8 SDHA SEC16B SEMA6D SENP7 SETBP1 SF3B4 SGCZ SH2B1 SHTN1 SKAP1 SKAP2 SLC25A37 SLC30A10 SLC39A8 SLCO3A1 SLITRK6 SMAD3 SNRNP35 SNRPC SNX19 SOS2 SPATA18 SPATA21
SPATS2L SPHKAP SPPL2C SPRY4 SRL SRRM2 SSBP2 SSBP3 SSH2 SSR3 ST3GAL2 ST6GALNAC3 ST7L STK24 STT3B STX1B SULF2 SURF6 SYT14 SYT16 SYT4 TAL1 TARS2 TBC1D21 TCERG1L
TEAD1 TEKT2 TEX29 TFAP2B TFAP2D THBS3 THEM6 TLE4 TMEFF2 TMEM120B TMEM151A TMEM160 TMEM161B TMEM165 TMEM219 TMEM244 TMEM60 TMEM69 TNFSF12 TNKS TNP1 TNRC6A TOM1L1 TOPAZ1 TRAF3
TRAF3IP2 TRIB1 TRIM66 TRIP12 TRPS1 TSC2 TSC22D2 TSHZ2 TSNARE1 TSPAN9 UBE2E3 UBTF ULK4 UNC5C UNC79 UPF3A UPK3B USP4 VCAN VEGFA WBP2 WNK1 WSCD2 WWP2 YIPF6
YTHDF3 YWHAE ZBTB38 ZBTB4 ZBTB46 ZBTB7A ZBTB7C ZC3H6 ZCCHC12 ZCCHC4 ZCCHC8 ZDHHC21 ZFHX3 ZFHX4 ZFP64 ZGPAT ZHX3 ZKSCAN7 ZMIZ2 ZNF101 ZNF322 ZNF367 ZNF652 ZNF664 ZSCAN2
ZSCAN23 ZZEF1
